# DNA helicase activity

Organism: Caenorhabditis elegans
Source: Gene Ontology annotations
Aspect: molecular function
Evidence codes: IBA biological aspect of ancestor; IEA electronic annotation; ISS sequence or structural similarity; NAS non-traceable author statement

Unwinding of a DNA helix, driven by ATP hydrolysis.

Genes annotated directly (7):
- rtel-1 (Regulator of telomere elongation helicase 1 homolog): enables, IEA; ISS; IBA
- rha-1 (ATP-dependent RNA helicase A;RNA helicase): enables, ISS
- C08F8.2 (ATP-dependent RNA helicase SUV3 homolog, mitochondrial): enables, ISS
- chd-3 (Chromodomain-helicase-DNA-binding protein 3 homolog): enables, ISS PMID:11076750
- chl-1 (ATP-dependent DNA helicase chl-1): enables, IEA; ISS; IBA
- mcm-4 (DNA replication licensing factor mcm-4): contributes to, ISS | enables, IEA
- mcm-6 (DNA replication licensing factor mcm-6): contributes to, ISS | enables, IEA

Genes annotated directly: enables, IEA (11):
C11G6.2, cku-70, cku-80, mcm-2, mcm-3, mcm-5, mcm-7, pif-1, T19C9.10, xpb-1, Y116F11A.1

Genes annotated directly: enables, IEA; IBA (5):
ruvb-2, ruvb-1, dog-1, xpd-1, twnk-1

Complexes and other annotated entities (1):
- MCM complex: enables, NAS PMID:21146520

Further genes annotated to more specific terms (10):
dna-2, F11C3.1, helq-1, him-6, K02F3.12, R03D7.2, rcq-5, smg-2, smrc-1, wrn-1

Identifier: GO:0003678
Synonyms: ATP-dependent DNA helicase activity
Parent terms: is a helicase activity; is a ATP-dependent activity, acting on DNA
Child terms with annotated genes: four-way junction helicase activity (5); single-stranded DNA helicase activity (8); double-stranded DNA helicase activity (1); 3'-5' DNA helicase activity (10); 5'-3' DNA helicase activity (11)
